response to interferon-beta
Xenopus laevis, Gene Ontology annotations

Any process that results in a change in state or activity of a cell or an organism (in terms of movement, secretion, enzyme production, gene expression, etc.) as a result of an interferon-beta stimulus. Interferon-beta is a type I interferon.

Identifier: GO:0035456
Synonyms: response to fiblaferon; response to fibroblast interferon; response to interferon beta
Parent terms: is a response to cytokine
Aspect: biological process
Evidence codes: ISS sequence or structural similarity

Genes annotated directly (1):
- shfl.L (shiftless antiviral inhibitor of ribosomal frameshifting L homeolog): acts upstream of or within, ISS
